modulation of excitatory postsynaptic potential
Mus musculus, Gene Ontology annotations

Any process that modulates the frequency, rate or extent of excitatory postsynaptic potential (EPSP). EPSP is a process that leads to a temporary increase in postsynaptic potential due to the flow of positively charged ions into the postsynaptic cell. The flow of ions that causes an EPSP is an excitatory postsynaptic current (EPSC) and makes it easier for the neuron to fire an action potential.

Identifier: GO:0098815
Parent terms: is a regulation of signal transduction; is a regulation of nervous system process; is a regulation of membrane potential; is a modulation of chemical synaptic transmission
Regulates: regulates excitatory postsynaptic potential
Child terms with annotated genes: regulation of excitatory postsynaptic membrane potential involved in skeletal muscle contraction (1); regulation of mini excitatory postsynaptic potential (6); negative regulation of excitatory postsynaptic potential (19); positive regulation of excitatory postsynaptic potential (47)
Aspect: biological process
Evidence codes: IDA direct assay; IEA electronic annotation; IGI genetic interaction; IMP mutant phenotype; ISO sequence orthology

Genes annotated directly (8):
- Chrna7 (cholinergic receptor, nicotinic, alpha polypeptide 7): involved in, IDA (occurs in CA1 field of hippocampus; happens during prime adult stage) PMID:20974225; IGI with UniProtKB:P05067 (occurs in CA1 field of hippocampus; happens during prime adult stage) PMID:20974225
- Grik2 (glutamate receptor, ionotropic, kainate 2 (beta 2)): involved in, ISO; IEA
- Mapk8ip2 (mitogen-activated protein kinase 8 interacting protein 2): involved in, IMP PMID:21048139
- Pnoc (prepronociceptin): involved in, ISO; IEA
- Slc8a2 (solute carrier family 8 (sodium/calcium exchanger), member 2): acts upstream of or within, IMP (occurs in hippocampal formation) PMID:29274751
- Slc8a3 (solute carrier family 8 (sodium/calcium exchanger), member 3): acts upstream of or within, IMP (occurs in hippocampal formation) PMID:29274751
- Stx1a (syntaxin 1A (brain)): involved in, ISO; IEA
- Tmem108 (transmembrane protein 108): involved in, IMP PMID:28096412

Genes annotated directly: involved in, ISO (7):
- App (amyloid beta precursor protein)
- Erbb4 (erb-b2 receptor tyrosine kinase 4)
- Grik1 (glutamate receptor, ionotropic, kainate 1)
- Grin2a (glutamate receptor, ionotropic, NMDA2A (epsilon 1))
- Pclo (piccolo (presynaptic cytomatrix protein))
- Sh3gl1 (SH3-domain GRB2-like 1)
- Zmynd8 (zinc finger, MYND-type containing 8)

Further genes annotated to more specific terms (61):
- Adrb2 (adrenergic receptor, beta 2)
- Afdn (afadin, adherens junction formation factor)
- Baiap2 (brain-specific angiogenesis inhibitor 1-associated protein 2)
- Cacnb3 (calcium channel, voltage-dependent, beta 3 subunit)
- Cbln1 (cerebellin 1 precursor protein)
- Celf4 (CUGBP, Elav-like family member 4)
- Cux2 (cut-like homeobox 2)
- Dbn1 (drebrin 1)
- Dlg4 (discs large MAGUK scaffold protein 4)
- Dmpk (dystrophia myotonica-protein kinase)
- Drd4 (dopamine receptor D4)
- Dvl1 (dishevelled segment polarity protein 1)
- Eif4a3 (eukaryotic translation initiation factor 4A3)
- Eif4a3l1 (eukaryotic translation initiation factor 4A3 like 1)
- Eif4a3l2 (eukaryotic translation initiation factor 4A3 like 2)
- Elovl4 (ELOVL fatty acid elongase 4)
- Gria1 (glutamate receptor, ionotropic, AMPA1 (alpha 1))
- Gria2 (glutamate receptor, ionotropic, AMPA2 (alpha 2))
- Grin1 (glutamate receptor, ionotropic, NMDA1 (zeta 1))
- Grin2b (glutamate receptor, ionotropic, NMDA2B (epsilon 2))
- Grin2c (glutamate receptor, ionotropic, NMDA2C (epsilon 3))
- Grin2d (glutamate receptor, ionotropic, NMDA2D (epsilon 4))
- Grip1 (glutamate receptor interacting protein 1)
- Grip2 (glutamate receptor interacting protein 2)
- Grk2 (G protein-coupled receptor kinase 2)
- Grm5 (glutamate receptor, metabotropic 5)
- Gsk3b (glycogen synthase kinase 3 beta)
- Igsf11 (immunoglobulin superfamily, member 11)
- Lrrk2 (leucine-rich repeat kinase 2)
- Mtmr2 (myotubularin related protein 2)
- Neto1 (neuropilin (NRP) and tolloid (TLL)-like 1)
- Ngfr (nerve growth factor receptor (TNFR superfamily, member 16))
- Nlgn1 (neuroligin 1)
- Nlgn2 (neuroligin 2)
- Nlgn3 (neuroligin 3)
- Nlgn4l (neuroligin 4-like)
- Nrxn1 (neurexin I)
- Nsf (N-ethylmaleimide sensitive fusion protein)
- Ntrk2 (neurotrophic tyrosine kinase, receptor, type 2)
- Plk2 (polo like kinase 2)
- Prkar1b (protein kinase, cAMP dependent regulatory, type I beta)
- Prkcz (protein kinase C, zeta)
- Prkn (parkin RBR E3 ubiquitin protein ligase)
- Pten (phosphatase and tensin homolog)
- Ptk2b (PTK2 protein tyrosine kinase 2 beta)
- Reln (reelin)
- Rgs4 (regulator of G-protein signaling 4)
- Rims1 (regulating synaptic membrane exocytosis 1)
- Rims2 (regulating synaptic membrane exocytosis 2)
- S1pr2 (sphingosine-1-phosphate receptor 2)
- Shank1 (SH3 and multiple ankyrin repeat domains 1)
- Shank3 (SH3 and multiple ankyrin repeat domains 3)
- Ssh1 (slingshot protein phosphatase 1)
- Stx1b (syntaxin 1B)
- Sv2a (synaptic vesicle glycoprotein 2a)
- Sv2c (synaptic vesicle glycoprotein 2c)
- Syne1 (spectrin repeat containing, nuclear envelope 1)
- Tbc1d24 (TBC1 domain family, member 24)
- Tmem25 (transmembrane protein 25)
- Trpv1 (transient receptor potential cation channel, subfamily V, member 1)
- Wnt7a (WNT family member 7A)
